M49 metallopeptidase family
Homo sapiens, HGNC gene groups

References: PMID:34314529, PMID:27025154.

Identifier: HGNC group 2106
Parent terms: subgroup of Metallopeptidases

Members (1):
- DPP3 (dipeptidyl peptidase 3)
